Therapeutic Target Database, clinical trial target

Drugs by highest clinical status
Phase 2: CDX-1307

Function: Stimulates the ovaries to synthesize the steroids that are essential for the maintenance of pregnancy.
Class: Hormone
Synonyms: Chorionic gonadotropin beta subunit; Chorionic gonadotrophin beta subunit; CG-beta
Gene: CGB3
Target: Choriogonadotropin beta (CG-beta)
